Organism: Homo sapiens
Source: Harmonizome dataset GO Molecular Function Annotations 2015
Set type: molecular function

Genes (8):
- CHID1 (chitinase domain containing 1)
- DCBLD1 (discoidin, CUB and LCCL domain containing 1)
- LGALS1 (galectin 1)
- LGALS12 (galectin 12)
- LGALS16 (galectin 16)
- LOXL2 (lysyl oxidase like 2)
- SELE (selectin E)
- SELP (selectin P)

Gene set: oligosaccharide binding
Interacting selectively and non-covalently with any oligosaccharide, a molecule with between two and (about) 20 monosaccharide residues connected by glycosidic linkages. (Gene Ontology, GO_0070492)
Link: http://amigo.geneontology.org/amigo/term/GO:0070492
